Organism: Homo sapiens
Source: Harmonizome dataset GO Cellular Component Annotations 2023
Set type: cellular component
Association: gene-cellular component associations from curated gene annotations
Measurement: association by literature curation

Genes (11):
- NOB1 (NIN1 (RPN12) binding protein 1 homolog)
- RIOK3 (RIO kinase 3)
- RIOK1 (RIO kinase 1)
- NOP14 (NOP14 nucleolar protein)
- LTB4R2 (leukotriene B4 receptor 2)
- BYSL (bystin like)
- UTP20 (UTP20 small subunit processome component)
- NOC4L (nucleolar complex associated 4 homolog)
- LTV1 (LTV1 ribosome biogenesis factor)
- RIOK2 (RIO kinase 2)
- TSR1 (TSR1 ribosome maturation factor)

Gene set: preribosome, small subunit precursor
A preribosomal complex consisting of 20S pre-rRNA, ribosomal proteins including late-associating small subunit proteins, and associated proteins; a precursor of the eukaryotic cytoplasmic small ribosomal subunit. (Gene Ontology, GO_0030688)
Link: http://amigo.geneontology.org/amigo/term/GO:0030688
